VOXELOTOR
Homo sapiens, DGIdb

Targets (6):
- CYP2C8 (cytochrome P450 family 2 subfamily C member 8): inhibitor; GuideToPharmacology
- CYP2C9 (cytochrome P450 family 2 subfamily C member 9): inhibitor; GuideToPharmacology
- CYP3A4 (cytochrome P450 family 3 subfamily A member 4): inhibitor; GuideToPharmacology
- HBA1 (hemoglobin subunit alpha 1): positive modulator; ChEMBL
- HBA2 (hemoglobin subunit alpha 2): positive modulator; ChEMBL
- HBB (hemoglobin subunit beta): positive modulator; ChEMBL, FDA, PharmGKB
